Organism: Homo sapiens
Source: Enrichr library Virus-Host PPI P-HIPSTer 2020
Set type: human proteins that interact, or are predicted to interact, with a virus or viral protein
Resource: http://phipster.org/

Genes (30):
ACBD7, ACTN1, APP, CAND1, CDK2, CUL1, CUL3, GRB2, H2AC1, H2AC11, H2AC12, H2AC14, H2AC18, H2AC20, H2AC21, H2AC25, H2AC4, H2AC6, H2AC7, H2AJ, H2AX, H4C1, HBM, ING2, SNX6,
STAT3, SUMO2, TP53, UBC, YWHAZ

Gene set: Human rhinovirus A20 3D
